ZAFIRLUKAST
Homo sapiens, Enrichr library DGIdb Drug Targets 2024

Set type: protein targets of a drug or compound
Resource: https://dgidb.org/

Genes (13):
NFE2L2 CYSLTR1 CYP2C19 GMNN AR CYP1A2 BAZ2B KAT2A VDR CYP2D6 CYP2C9 POLB MAPK1
